# UAGACUG

Organism: Rattus norvegicus
Source: miEAA, miRBase Seed family mature

microRNAs (1):
rno-miR-151-3p
